# THYMOLPHTHALEIN

Organism: Homo sapiens
Source: DSigDB
Evidence: PubChem bioassay activity

Targets (26):
- ARRB1 (arrestin beta 1)
- ATAD5 (ATPase family AAA domain containing 5): Potency 16.3535 uM
- ATXN2 (ataxin 2): Potency 31.6228 uM
- CYP1A2 (cytochrome P450 family 1 subfamily A member 2)
- CYP2C19 (cytochrome P450 family 2 subfamily C member 19): Potency 3.1623 uM
- CYP2C9 (cytochrome P450 family 2 subfamily C member 9): Potency 0.3162 uM
- CYP3A4 (cytochrome P450 family 3 subfamily A member 4): Potency 1.5849 uM
- DRD3 (dopamine receptor D3)
- EPAS1 (endothelial PAS domain protein 1)
- GMNN (geminin DNA replication inhibitor): Potency 9.2 uM
- HIF1A (hypoxia inducible factor 1 subunit alpha)
- HTR5A (5-hydroxytryptamine receptor 5A)
- IDH1 (isocitrate dehydrogenase (NADP(+)) 1): Potency 8.1995 uM; Potency 15.8489 uM; Potency 16.4816 uM
- IL1B (interleukin 1 beta)
- KCNK3 (potassium two pore domain channel subfamily K member 3)
- MC4R (melanocortin 4 receptor)
- MDM2 (MDM2 proto-oncogene)
- MDM4 (MDM4 regulator of p53)
- NPSR1 (neuropeptide S receptor 1): Potency 10.0 uM
- NPY1R (neuropeptide Y receptor Y1)
- NPY2R (neuropeptide Y receptor Y2)
- PAX8 (paired box 8): AC50_uM 8.19 uM
- PRNP (prion protein (Kanno blood group))
- PTGER2 (prostaglandin E receptor 2)
- SMAD3 (SMAD family member 3): Potency 12.5893 uM
- TDP1 (tyrosyl-DNA phosphodiesterase 1): Potency 9.2 uM; Potency 14.581 uM
